regulation of gene expression, epigenetic (GO:0040029)
Caenorhabditis elegans, WormEnrichr library GO Biological Process AutoRIF Predicted zscore

Set type: genes predicted for the term from their co-expression with genes already linked to it

Genes (200):
afd-1, agr-1, ajm-1, alg-1, apa-2, apb-1, asd-2, atf-2, atgp-1, B0198.3, B0393.5, bam-2, baz-2, C02B10.3, C06B8.7, C08G9.2, C16H3.3, C34F6.9, C44H9.7, cam-1, cbp-1, cdh-3, cdh-9, ceh-20, ceh-22,
ceh-34, ceh-6, chd-7, che-2, che-3, chts-1, clc-8, coh-1, crb-1, cutl-28, daf-19, ddr-1, ddr-2, dep-1, dex-1, dgn-1, din-1, dip-2, dlg-1, dma-1, dpy-21, dpy-22, dpy-27, dsh-1, dyf-7,
dys-1, ebax-1, egl-27, egl-30, egl-46, epc-1, exc-7, F07A5.4, F07C6.4, F10G8.8, F11D5.1, F13E9.11, F14B4.1, F33G12.6, F46H5.4, F47G4.4, F48E3.9, F52G3.1, F53B3.5, F56D2.3, F57A8.1, F59B2.8, flcn-1, fln-2, fmi-1,
fmil-1, frm-2, frm-5.1, gap-2, gei-13, gogo-1, grdn-1, hbl-1, hlb-1, hmp-1, hmr-1, hum-4, ifa-3, igcm-1, inx-5, jac-1, K09F5.6, K10D3.4, ldb-1, let-19, let-4, let-526, lgl-1, lin-17, lin-59,
lit-1, lrch-1, lron-1, lron-11, ltd-1, mab-20, madd-2, magi-1, magu-4, mel-11, mig-10, mig-15, mig-38, mig-6, miz-1, mks-3, myrf-2, nab-1, ncam-1, ncx-3, nep-16, nhr-91, nlr-1, noah-1, noah-2,
nsy-1, nsy-4, osg-1, pac-1, peb-1, plx-2, pqn-41, pqn-80, pros-1, ptp-1, ptp-3, ptr-10, ptr-15, ptr-25, ptrn-1, R03H10.2, R04E5.8, rga-2, rhgf-2, rig-1, rin-1, rpm-1, rrc-1, sax-3, sdn-1,
set-16, set-19, set-20, shn-1, smp-1, snf-1, sor-1, spc-1, strm-1, subs-4, sup-37, swip-10, syd-2, syd-9, syg-1, syg-2, sym-1, sym-2, T19C4.1, T28D6.4, tag-278, ten-1, tmc-2, toca-1, tol-1,
ttbk-7, ttx-1, ttyh-1, twf-2, ugt-57, unc-115, unc-3, unc-44, unc-53, unc-6, unc-70, unc-73, unc-83, vab-1, vab-3, vav-1, W03G11.4, W06H8.6, wrt-10, Y64G10A.7, Y67D8C.9, zag-1, zfp-1, ZK287.1, zoo-1
